Systemic Inflammatory Response Syndrome
Homo sapiens, Harmonizome dataset DisGeNET Gene-Disease Associations

Link: https://www.disgenet.org/browser/0/1/0/C0242966
Set type: disease
Association: gene-disease associations curated from genetic association studies
Measurement: genetic association by data aggregation from genome-wide association and other genetic association studies

Genes (171):
VIP, IL4, ANKRD42, PIK3CG, GABPA, CXADR, C5AR2, KLK3, STIM2, SPP1, IRAK4, AFM, SERPINE1, IL19, SH2B2, EDN1, IL1B, PTEN, OTC, PDLIM3, ALB, CCL27, PPIA, AGFG1, TRIM13,
HGF, TNNI3, NR1I3, ICAM1, IL10, CCL2, PIK3CD, ATRNL1, CSF2, CISH, PADI4, CFH, ADM, MIF, NFKB1, EDA, TLR4, GRP, RIPK1, HSP90AA1, PPP6R2, IFNG, CXCL13, TNFRSF1B, F2,
ASRGL1, GSN, CALCA, STON1-GTF2A1L, NOS2, THBD, ADRB2, CD14, ALPP, SELPLG, RIPK3, PIK3CB, CIRSR, IL33, C5AR1, SELE, FKBP1A, HP, FCGR1A, ARTN, PLG, HSPA1A, RPAIN, SPECC1, SLC18B1,
HMGB1, ITGB2, MC1R, DDI2, SPATA2, NAT10, ZBP1, MT-CO1, TLR2, CLEC5A, IL1RN, CHRFAM7A, SPG7, SST, HGS, PTX3, CRP, BTBD8, MASP2, IL6, ZFYVE9, CD274, NLRP3, NRP1, LEP,
ARR3, PRKAR1A, CASR, ALDH2, SCN10A, FCN3, HSPA1B, CYBB, DNAJC4, RTN4, MEFV, SERPINA1, CDK9, F3, NOD2, CHI3L1, CAPN1, STON1, TNF, CARD8, PIP, GDE1, GTF2A1L, HSPA4, HRG,
CD28, CORO7, UROD, IL1A, PIK3CA, HARS1, COLEC11, SLPI, DCAF1, LCN2, MBL2, PTH, SIRT2, EDIL3, PPBP, HMOX1, TCF21, FPR1, TNFAIP3, CARS1, BPI, CXCR1, ARC, ATN1, BIRC2,
SRSF5, KCNJ5, CPN1, LAMC2, NFE2L2, LAT2, NPPB, SERPINB7, RRBP1, ESR1, PF4, AGRP, LY96, ITGB1, TLR9, CXCL8, SELL, LTA, NR3C1, CASP1, RTN1
